Gene list: Aneurysmal bone cysts
Species: Homo sapiens
Database: Enrichr library Rare Diseases GeneRIF Gene Lists
Set type: genes associated with a disease
Resource: https://www.ncbi.nlm.nih.gov/gene/about-generif

Genes (14):
MITF, H3-3B, DMP1, SOST, MMP9, H3-3A, CDH11, USP6, TP63, TNFSF11, TNFRSF11A, SSTR2, VEGFA, NFKB1
